# epithelial tube branching involved in lung morphogenesis

Organism: Homo sapiens
Source: Harmonizome dataset GO Biological Process Annotations
Set type: biological process
Association: gene-biological process associations from curated gene annotations
Measurement: association by literature curation

The process in which a highly ordered sequence of patterning events generates the branched epithelial tubes of the lung, consisting of reiterated combinations of bud outgrowth, elongation, and dichotomous subdivision of terminal units. (Gene Ontology, GO_0060441)

Genes (20):
- BMP4 (bone morphogenetic protein 4)
- CTNNB1 (catenin beta 1)
- NKX2-1 (NK2 homeobox 1)
- HRAS (HRas proto-oncogene, GTPase)
- HOXA5 (homeobox A5)
- HHEX (hematopoietically expressed homeobox)
- SOX9 (SRY-box transcription factor 9)
- SOX2 (SRY-box transcription factor 2)
- HHIP (hedgehog interacting protein)
- FOXA1 (forkhead box A1)
- RDH10 (retinol dehydrogenase 10)
- CTSZ (cathepsin Z)
- RSPO2 (R-spondin 2)
- FOXA2 (forkhead box A2)
- NRAS (NRAS proto-oncogene, GTPase)
- DAG1 (dystroglycan 1)
- KRAS (KRas proto-oncogene, GTPase)
- LAMA1 (laminin subunit alpha 1)
- FOXF1 (forkhead box F1)
- DLG5 (discs large MAGUK scaffold protein 5)

Link: http://amigo.geneontology.org/amigo/term/GO:0060441
